TG(22:5(4Z,7Z,10Z,13Z,16Z)/18:4(6Z,9Z,12Z,15Z)/18:3(9Z,12Z,15Z))
Homo sapiens, Harmonizome dataset HMDB Metabolites of Enzymes

Link: http://www.hmdb.ca/metabolites/HMDB55102
Set type: metabolite
Association: protein-metabolite associations by manual literature curation
Measurement: association by literature curation

Genes (34):
APOB, DGAT1, LIPC, LPL, CEL, APOA1, PNLIPRP1, MOGAT3, PNPLA4, LIPA, APOC3, APOA4, MTTP, MOGAT1, SLC27A1, MOGAT2, APOA5, CETP, PNPLA3, DGAT2, APOE, PLB1, CPT1B, P4HB, CES1,
PNLIP, PNLIPRP2, LIPE, CPT1A, CD36, LIPG, MGLL, LIPF, CPT2
